mitochondrial RNA surveillance
Danio rerio, Gene Ontology annotations

The set of processes involved in identifying and degrading defective or aberrant RNAs that takes place in the mitochondrion.

Identifier: GO:2000827
Synonyms: aberrant RNA catabolic process in mitochondria; aberrant RNA catabolic process in mitochondrion; RNA quality control in mitochondria; RNA quality control in mitochondrion; RNA surveillance in mitochondria
Parent terms: is a mitochondrial RNA catabolic process; is a cytoplasmic RNA surveillance
Child terms with annotated genes: mitochondrial ncRNA surveillance (1); mitochondrial mRNA surveillance (1)
Aspect: biological process
Evidence codes: ISS sequence or structural similarity

Genes annotated directly (1):
- supv3l1 (SUV3-like helicase): involved in, ISS
